microRNA set: GUGCCUU
Species: Mus musculus
Database: miEAA, miRBase Seed family mature

microRNAs (1):
mmu-miR-8120
